microRNA set: ribonucleotide binding (GO:0032553)
Species: Mus musculus
Database: miEAA, GO Annotations indirect mature

microRNAs (1):
- mmu-miR-503-5p
